non-membrane spanning protein tyrosine phosphatase activity
Candida dubliniensis CD36, Gene Ontology annotations

Catalysis of the reaction: non-membrane spanning protein tyrosine phosphate + H2O = non-membrane spanning protein tyrosine + phosphate.

Identifier: GO:0004726
Parent terms: is a protein tyrosine phosphatase activity
Aspect: molecular function
Evidence codes: IEA electronic annotation

Genes annotated directly (1):
- LTP1 (tyrosine protein phosphatase): enables, IEA
